ZFP64 (Homo sapiens): relations recorded in curated interaction databases

ZFP64 interacts with AEN (IntAct/BioGRID) [PMID 21516116, 25416956]; BARD1 (BioGRID) [PMID 22990118]; BEGAIN (IntAct/BioGRID/HPRD) [PMID 16189514]; BYSL (IntAct/BioGRID) [PMID 25416956]; CIC (BioGRID) [PMID 29844126]; CUL3 (BioGRID) [PMID 35563538]; CUL4B (BioGRID) [PMID 30945288]; DDX1 (IntAct/BioGRID) [PMID 30021884]; EMD (IntAct/BioGRID) [PMID 25910212]; ERG28 (IntAct/BioGRID/HPRD) [PMID 16169070]; ESR2 (BioGRID) [PMID 29509190]; FAM124A (IntAct/BioGRID) [PMID 25416956]; FHL2 (IntAct/BioGRID) [PMID 25416956, 29892012, 31515488]; GRHL1 (IntAct) [PMID 35013237]; GRN (IntAct) [PMID 32814053]; H4C1 (BioGRID) [PMID 30804502]; H4C11 (BioGRID) [PMID 30804502]; H4C12 (BioGRID) [PMID 30804502]; H4C13 (BioGRID) [PMID 30804502]; H4C14 (BioGRID) [PMID 30804502]; H4C15 (BioGRID) [PMID 30804502]; H4C16 (BioGRID) [PMID 30804502]; H4C2 (BioGRID) [PMID 30804502]; H4C3 (BioGRID) [PMID 30804502]; H4C4 (BioGRID) [PMID 30804502].
ZFP64 interacts with H4C5 (BioGRID) [PMID 30804502]; H4C6 (BioGRID) [PMID 30804502]; H4C8 (BioGRID) [PMID 30804502]; H4C9 (BioGRID) [PMID 30804502]; HDAC1 (IntAct/BioGRID) [PMID 26496610]; HECW2 (BioGRID) [PMID 24163370]; HES1 (BioGRID) [PMID 27353377]; HNF4A (BIND) [PMID 14988562]; HNRNPL (BioGRID) [PMID 28611215]; KCNA4 (BioGRID) [PMID 33961781]; L3MBTL2 (IntAct/BioGRID) [PMID 26871637]; LIN28A (IntAct) [PMID 34816099]; LMO2 (IntAct/BioGRID) [PMID 25416956]; LNX1 (IntAct/BioGRID) [PMID 25416956, 29892012]; MAFB (IntAct/BioGRID) [PMID 20211142]; MFAP1 (IntAct/BioGRID) [PMID 25416956]; MTUS2 (IntAct/BioGRID) [PMID 16189514]; NOTCH2 (BioGRID) [PMID 33961781]; PARP1 (BioGRID) [PMID 35271311]; PBK (IntAct/BioGRID) [PMID 25416956]; PLEKHA4 (BioGRID) [PMID 31091453]; PPARGC1B (IntAct/BioGRID) [PMID 20211142]; PRDM4 (HPRD) [PMID 16189514]; PRPF31 (IntAct/BioGRID) [PMID 25910212]; PSMB10 (BioGRID) [PMID 35271311].
ZFP64 interacts with RBM10 (IntAct/BioGRID) [PMID 26871637]; RHOU (BioGRID) [PMID 26598620]; RNF2 (BioGRID) [PMID 24457600]; SETDB1 (IntAct/BioGRID/HPRD) [PMID 16169070]; TAB2 (IntAct/BioGRID) [PMID 32296183]; TLE1 (IntAct/BioGRID/HPRD) [PMID 16169070]; TRIM41 (IntAct/BioGRID) [PMID 21516116, 25416956, 29892012]; UNC119 (IntAct/BioGRID/HPRD) [PMID 16169070]; WFS1 (IntAct) [PMID 32814053]; ZBTB9 (IntAct/BioGRID) [PMID 20211142]; ZNF513 (IntAct/BioGRID) [PMID 20211142]; ZNF70 (IntAct/BioGRID) [PMID 20211142, 27353377].